microRNA: mmu-miR-34a
Species: Mus musculus
Database: miRecords validated targets

Validated targets (4):
- Bcl2 (B cell leukemia/lymphoma 2): PMID 21415464
- Foxp1 (forkhead box P1): PMID 20598588
- Sirt1 (sirtuin 1): PMID 20424141; PMID 21857907
- Sp1 (trans-acting transcription factor 1): PMID 21216258
